pancreas_Segara05_38genes
Homo sapiens, GeneSigDB

Table 2. Components of RA signaling with differential expression between pancreas cancer and normal pancreas on Affymetrix U133 microarrays.

Tissue: Pancreas
Study organism: Human
Platform: affy_U133A
Source paper: PMID 15867264, Table21

Genes (35):
ZBTB16, HOXD3, HOXB5, HOXC6, LAMB1, IFIT5, TGM2, HOXB6, CRABP2, PLAAT4, FOSL1, HOXB1, HBEGF, RBP1, ID1, EVX1, RARA, TNFAIP2, MMP9, MUC4, HOXB2, NOL7, RXRA, GPRC5A, HOXD8,
RARRES1, S100P, HOXA5, CXCL8, PLAUR, STRA6, CEBPB, RARG, RARRES2, DHRS9
